Disease: fucosidosis
Species: Homo sapiens
Database: GenCC gene-disease validity submissions
Identifier: MONDO:0009254

Genes (1):
- FUCA1 (alpha-L-fucosidase 1): definitive (autosomal recessive, Ambry Genetics); definitive (autosomal recessive, ClinGen) PMID:1281988 PMID:2642067; strong (autosomal recessive, Genomics England PanelApp); strong (autosomal recessive, Labcorp Genetics (formerly Invitae)) PMID:2012122 PMID:8401503; 3 more
